ruffle
Macaca mulatta, Gene Ontology annotations

Projection at the leading edge of a crawling cell; the protrusions are supported by a microfilament meshwork.

Identifier: GO:0001726
Parent terms: is a plasma membrane bounded cell projection; part of cell leading edge
Child terms with annotated genes: ruffle membrane (78)
Aspect: cellular component
Evidence codes: IBA biological aspect of ancestor; IEA electronic annotation

Genes annotated directly (8):
- ARF6 (ADP ribosylation factor 6): located in, IEA | is active in, IBA
- ARHGAP18 (Rho GTPase activating protein 18): part of, IEA
- BLOC1S6 (biogenesis of lysosomal organelles complex 1 subunit 6): is active in, IEA
- F6PM91: is active in, IBA
- FSCN3 (fascin actin-bundling protein 3): is active in, IBA
- ITGB1BP1 (integrin subunit beta 1 binding protein 1): located in, IEA | is active in, IBA
- LOC719690: is active in, IBA
- SCIMP (SLP adaptor and CSK interacting membrane protein): colocalizes with, IEA

Genes annotated directly: located in, IEA (72):
- ACAP2 (ArfGAP with coiled-coil, ankyrin repeat and PH domains 2)
- ACTN1 (actinin alpha 1)
- AIF1 (allograft inflammatory factor 1)
- ALS2 (alsin Rho guanine nucleotide exchange factor ALS2)
- AMOT (angiomotin)
- APPL1 (adaptor protein, phosphotyrosine interacting with PH domain and leucine zipper 1)
- APPL2 (adaptor protein, phosphotyrosine interacting with PH domain and leucine zipper 2)
- ARAP1 (ArfGAP with RhoGAP domain, ankyrin repeat and PH domain 1)
- ARAP3 (ArfGAP with RhoGAP domain, ankyrin repeat and PH domain 3)
- ARFIP2 (ADP ribosylation factor interacting protein 2)
- ARHGAP1 (Rho GTPase activating protein 1)
- ATP6V1B2 (ATPase H+ transporting V1 subunit B2)
- BAIAP2 (BAR/IMD domain containing adaptor protein 2)
- BCAR1 (BCAR1 scaffold protein, Cas family member)
- C2CD5 (C2 calcium dependent domain containing 5)
- CAPG (capping actin protein, gelsolin like)
- CARMIL2 (capping protein regulator and myosin 1 linker 2)
- CD2AP (CD2 associated protein)
- CDK6 (cyclin dependent kinase 6)
- CERS5 (ceramide synthase 5)
- CSPG4 (chondroitin sulfate proteoglycan 4)
- CTTN (cortactin)
- CYTH3 (cytohesin 3)
- DBNL (drebrin like)
- EZR (ezrin)
- FGD1 (FYVE, RhoGEF and PH domain containing 1)
- FGD2 (FYVE, RhoGEF and PH domain containing 2)
- FRMD4B (FERM domain containing 4B)
- INPP5E (inositol polyphosphate-5-phosphatase E)
- IQGAP1 (IQ motif containing GTPase activating protein 1)
- ITGB1 (integrin subunit beta 1)
- ITGB3 (integrin subunit beta 3)
- KIF18A (kinesin family member 18A)
- KNSTRN (kinetochore localized astrin (SPAG5) binding protein)
- LCP1 (lymphocyte cytosolic protein 1)
- MEFV (MEFV innate immunity regulator, pyrin)
- MKLN1 (muskelin 1)
- MTM1 (myotubularin 1)
- MTMR14 (myotubularin related protein 14)
- MTSS2 (MTSS I-BAR domain containing 2)
- MYADM (myeloid associated differentiation marker)
- MYH9 (myosin heavy chain 9)
- MYO10 (myosin X)
- MYO5A (myosin VA)
- NCKAP1 (NCK associated protein 1)
- NF2 (NF2, moesin-ezrin-radixin like (MERLIN) tumor suppressor)
- NHERF1 (NHERF family PDZ scaffold protein 1)
- PAK1 (p21 (RAC1) activated kinase 1)
- PALLD (palladin, cytoskeletal associated protein)
- PDGFRB (platelet derived growth factor receptor beta)
- PDLIM7 (PDZ and LIM domain 7)
- PLCG1 (phospholipase C gamma 1)
- PODXL (podocalyxin like)
- PTK6 (protein tyrosine kinase 6)
- RAB40B (RAB40B, member RAS oncogene family)
- RASA1 (RAS p21 protein activator 1)
- RDX (radixin)
- RINL (Ras and Rab interactor like)
- ROCK1 (Rho associated coiled-coil containing protein kinase 1)
- S100A6 (S100 calcium binding protein A6)
- S100B (S100 calcium binding protein B)
- SAMSN1 (SAM domain, SH3 domain and nuclear localization signals 1)
- SH2B2 (SH2B adaptor protein 2)
- SNX9 (sorting nexin 9)
- TLN1 (talin 1)
- TLN2 (talin 2)
- TLR4 (toll like receptor 4)
- TRPM7 (transient receptor potential cation channel subfamily M member 7)
- UBE2D4 (ubiquitin conjugating enzyme E2 D4)
- VIL1 (villin 1)
- WASF2 (WASP family member 2)
- WIPF1 (WAS/WASL interacting protein family member 1)

Genes annotated directly: is active in, IBA | located in, IEA (6):
- INPP5J (inositol polyphosphate-5-phosphatase J)
- ASAP3 (ArfGAP with SH3 domain, ankyrin repeat and PH domain 3)
- MYO6 (myosin VI)
- INPP5K (inositol polyphosphate-5-phosphatase K)
- COBL (cordon-bleu WH2 repeat protein)
- FSCN1 (fascin actin-bundling protein 1)

Further genes annotated to more specific terms (69):
ITGA5 CIB1 ADGRE2 PLCG2 PLA2G4F RIGI SPRY2 EPS8L1 PLEK SPATA13 PLEKHA1 THEM4 MACF1 EGFR PSD2 WWC1 ITGAV ADAM17 PDPN EPB41L5 ARHGEF2 A0A5F8AKZ2 ARHGAP45 IFIT5 MTMR9
PPP1R9B ARHGEF4 SH3BGRL3 DLC1 SYNJ2 FAM107A RASGRP2 DIAPH1 TESC JCAD PIP5K1A MYO1C EPS8 PACSIN1 SNTG1 SH3BP1 PSD4 KCNN4 EPHA2 SH3YL1 PLEKHO1 PACSIN2 PSD3 RHOA PDE9A
PTPRJ PSD APC TWF1 AIF1L PDXP SRC RPS3 BMX AKT2 RAC1 KANK1 FGR EPS8L3 EPS8L2 ARFGAP3 HIP1R ERBB2 ABCA7
